Organism: Homo sapiens
Source: Rat Genome Database disease ontology annotations
Evidence codes: IAGP association of genotype and phenotype

Genes annotated directly (1):
- COL17A1 (collagen type XVII alpha 1 chain): IAGP from ClinVar; IAGP from OMIM; IAGP from ClinVar PMID:10636730; 8 more

Disease: Junctional Epidermolysis Bullosa 4, Intermediate
An autosomal recessive, nonlethal skin disorder characterized by blistering and erosions at birth or shortly afterward. Caused by homozygous or compound heterozygous mutation in the COL17A1 gene on chromosome 10q25.
Identifier: DOID:9000413
Synonyms: GABEB; generalized atrophic benign epidermolysis bullosa; JEB4; Junctional Epidermolysis Bullosa 4, Non-Herlitz Type; junctional epidermolysis bullosa, localisata variant
Parent terms: is a junctional epidermolysis bullosa non-Herlitz type
